Gene list: GOCC_NUCLEAR_RNA_EXPORT_FACTOR_COMPLEX
Species: Homo sapiens
Database: MSigDB 2026.2.Hs, GO cellular component
Description: nuclear RNA export factor complex
Exact source: GO:0042272

Members (6):
- NXF2B (nuclear RNA export factor 2B)
- NXT1 (nuclear transport factor 2 like export factor 1)
- NXF2 (nuclear RNA export factor 2)
- NXT2 (nuclear transport factor 2 like export factor 2)
- NXF3 (nuclear RNA export factor 3)
- NXF1 (nuclear RNA export factor 1)
